microRNA set: amino acid metabolic process (GO:0006520)
Species: Homo sapiens
Database: miEAA, GO Annotations indirect mature

microRNAs (143):
- hsa-miR-192-3p
- hsa-miR-6771-5p
- hsa-miR-1297
- hsa-miR-4645-5p
- hsa-miR-4465
- hsa-miR-30b-3p
- hsa-miR-939-3p
- hsa-miR-26b-5p
- hsa-miR-6511a-5p
- hsa-miR-129-5p
- hsa-miR-6787-3p
- hsa-miR-298
- hsa-miR-10a-5p
- hsa-miR-7106-3p
- hsa-miR-485-5p
- hsa-miR-224-5p
- hsa-miR-940
- hsa-miR-648
- hsa-miR-6883-5p
- hsa-miR-1273h-5p
- hsa-let-7e-5p
- hsa-miR-4458
- hsa-miR-93-3p
- hsa-miR-208a-5p
- hsa-miR-320a-3p
- hsa-miR-6780a-5p
- hsa-miR-101-3p
- hsa-miR-3927-3p
- hsa-miR-6772-3p
- hsa-miR-1915-5p
- hsa-miR-208b-5p
- hsa-miR-23a-5p
- hsa-miR-6742-3p
- hsa-miR-6746-5p
- hsa-miR-6852-5p
- hsa-miR-4514
- hsa-miR-423-3p
- hsa-miR-4302
- hsa-miR-92a-3p
- hsa-miR-215-5p
- hsa-miR-490-3p
- hsa-miR-4319
- hsa-miR-655-5p
- hsa-let-7b-5p
- hsa-miR-7848-3p
- hsa-miR-582-5p
- hsa-miR-4649-3p
- hsa-miR-3689b-3p
- hsa-miR-4478
- hsa-miR-5571-5p
- hsa-miR-26a-5p
- hsa-miR-6831-5p
- hsa-miR-513c-5p
- hsa-miR-3192-5p
- hsa-miR-4692
- hsa-let-7g-5p
- hsa-miR-6736-3p
- hsa-miR-4722-5p
- hsa-miR-8077
- hsa-miR-6808-5p
- hsa-miR-4480
- hsa-miR-496
- hsa-miR-665
- hsa-miR-6829-3p
- hsa-miR-557
- hsa-miR-4491
- hsa-miR-3680-3p
- hsa-miR-17-5p
- hsa-let-7f-5p
- hsa-miR-3929
- hsa-miR-6793-5p
- hsa-miR-6819-3p
- hsa-miR-375-3p
- hsa-miR-6779-5p
- hsa-miR-4500
- hsa-miR-660-3p
- hsa-miR-610
- hsa-miR-150-5p
- hsa-miR-1910-3p
- hsa-miR-149-3p
- hsa-miR-1827
- hsa-miR-331-3p
- hsa-miR-3689a-3p
- hsa-miR-125a-5p
- hsa-miR-4717-3p
- hsa-let-7d-5p
- hsa-miR-5692c
- hsa-miR-124-3p
- hsa-miR-92b-3p
- hsa-miR-1911-3p
- hsa-miR-3689c
- hsa-miR-4728-5p
- hsa-miR-6877-3p
- hsa-miR-374b-5p
- hsa-miR-6791-3p
- hsa-miR-4768-3p
- hsa-miR-7851-3p
- hsa-miR-1976
- hsa-miR-193b-3p
- hsa-miR-7106-5p
- hsa-miR-383-5p
- hsa-miR-5692b
- hsa-miR-23b-5p
- hsa-miR-6799-5p
- hsa-miR-507
- hsa-miR-6783-3p
- hsa-miR-16-5p
- hsa-miR-125b-5p
- hsa-miR-374a-5p
- hsa-miR-335-5p
- hsa-miR-4279
- hsa-miR-3157-5p
- hsa-miR-369-3p
- hsa-miR-6893-5p
- hsa-let-7a-5p
- hsa-miR-340-5p
- hsa-miR-450b-5p
- hsa-miR-192-5p
- hsa-miR-4657
- hsa-miR-5697
- hsa-miR-504-5p
- hsa-miR-6785-5p
- hsa-miR-4451
- hsa-let-7i-5p
- hsa-miR-299-3p
- hsa-miR-1281
- hsa-miR-7160-5p
- hsa-let-7c-5p
- hsa-miR-6727-3p
- hsa-miR-514b-5p
- hsa-miR-7847-3p
- hsa-miR-34a-5p
- hsa-miR-4722-3p
- hsa-miR-191-5p
- hsa-miR-4663
- hsa-miR-4691-3p
- hsa-miR-4673
- hsa-miR-98-5p
- hsa-miR-6884-5p
- hsa-miR-346
- hsa-miR-1343-3p
- hsa-miR-4714-3p
- hsa-miR-10b-5p
